Organism: Homo sapiens
Source: ChEA3 tissue library, upper GI
Content: genes co-expressed with the factor in samples of this tissue

Co-expressed genes (300):
RP11-449I17.9, LLNLF-18A12.1, AC012306.2, RP11-10I6.2, OR13D3P, RP11-32A1.2, PIGFP1, RP11-64K10.1, MANSC4, RBBP4P5, RP5-944M2.4, RP11-1084J3.3, RP11-96K14.1, AC069063.1, MRPS33P2, RP11-212D19.5, H4C10P, HLA-DPA3, RP11-307N16.7, GGTLC3, RP11-430K21.2, DCAF13P2, RP11-55C6.1, ASB9P1, RPS3AP14,
RP11-107C10.1, GMFBP1, RP11-97F8.1, LY6G6F, RP11-379B18.1, RP11-29H23.6, RP11-1030E3.2, RP13-210D15.1, KRT18P33, AC092642.1, SP7, RP11-125A15.3, RP11-176H8.3, PLET1, SPMIP2, RP11-181D18.4, SMARCE1P1, RP11-169K19.1, AC011406.2, POLHP1, SCGB2B3P, PTGES3P2, SRSF9P1, TRBV23-1, ELOCP28,
PRSS42P, AC007237.2, GNRH2, OR52E3P, SPATA22, ASCL5, NUTF2P7, AC016831.5, SNRPCP16, RP11-535M15.2, RP4-631H13.4, CTC-788C1.2, AC114783.1, PTPN2P2, MTCO1P43, SNX18P25, AC132008.1, AC016700.4, CFHR4, PCOTH, MTCYBP13, RP11-1148O4.1, MRPL15P1, AC012065.5, SLC5A11,
ITIH6, KLF2P3, ATP5MGP5, RP11-174O3.4, H3P26, OR5BJ1P, RP1-169K13.3, AC093162.3, SPATA45, SPATA31C1, PSMD10P3, SLC22A1, MTND4LP9, OR7E100P, TREML1, MTCO3P45, RP11-60E8.4, CLIC4P3, RP11-76E17.1, MRPL9P1, RPL17P35, MTCO3P24, LAP3P1, PGAM1P6, SLC4A9,
CTD-2037K23.1, RP11-17G11.1, PEX12P1, AC002553.4, RP11-521P1.1, RP11-613F22.6, TAF9BP1, RP11-24M17.3, AC009474.1, C3orf22, CISD1P1, PF4, RP11-500M10.1, RP11-56L13.4, VN1R38P, RP11-185J20.2, CH17-124M20.1, RP11-397D21.1, RP11-530I17.2, RP11-517B11.6, RP11-719L21.1, CIAPIN1P, CTD-2619J13.1, OR7C1, GS1-388B5.1,
GPHA2, MYL6P4, ABCD1P4, RP4-608O15.3, RWDD2B, UNC93A, RP11-295P22.4, CSH2, KLHL38, CSH1, MTCO1P48, ECM1P1, MTND1P20, RBISP1, H3P41, OR52N2, TPD52L3, RP11-863N1.4, RP11-561N12.5, AC171558.1, CTD-2530H12.5, TAC1, OR14A16, RP11-554D14.4, RP11-138C24.2,
ATG3P1, SNRPEP3, HSF5, RP5-891H21.5, BNIP3P9, CYP3A7, PTPRCAP, BTBD9, OR4H12P, OFD1P17, F9, RPS15AP16, CD5L, RP11-379F4.1, KLKB1, MTCO3P18, RP11-108B14.1, CBX3P8, RP11-484D2.3, RP11-339A11.1, RP11-618K16.4, PSMA2P1, OR6V1, SHISAL2A, SERPINA11,
MRPS16P1, MAPRE1P1, FAM90A25P, SEM1P1, PALM2AKAP2, RPL30P1, FGG, POLR2KP1, PCDHB3, RP3-391O22.3, RP11-248E9.7, RP3-477O4.5, PPBP, RP11-586D5.3, SAXO2, RP11-439I14.1, FGA, TBX20, SERPINA7, RS1, RP11-22B10.3, AC004980.10, RP11-3J10.7, SLCO1B1, RP11-291H24.1,
ABCB11, AC000041.8, CARD8, RP3-340B19.5, MTCO1P11, RP13-926M18.1, PROKR1, RP11-331N16.1, AC002486.2, EXTL2P1, RPL31P3, AF196972.3, RP11-532F6.2, AC008810.1, AL135745.1, ALB, RP11-126O22.3, RAET1E, RP11-597A11.3, RP5-862P8.3, FSBP, SLAMF1, LIPI, CBX5P1, AC112719.1,
UBE2Q2P4Y, UBE2Q2P5Y, ADD2, XXCOS-LUCA11.5, RP11-111F5.2, CTD-2302E22.5, RPL12P45, OR52I1, RP11-694O4.1, CSHL1, RP11-398J16.1, RPL39P29, AC004920.2, GRP, AKAP8P1, SERPINC1, GC, LSM3P2, GAPDHP60, RPL37P4, STAB2, ICOS, APOH, RPS20P5, RPL38P4,
RP11-81B23.1, RP11-478C6.4, BANF1P2, CPEB1, SERPIND1, GCNT4, RHOXF1, TIMD4, AC079199.2, MARCHF6, GXYLT1P6, BMP10, RP3-336K20__B.2, OR2AT4, RP4-569D19.5, ZNF355P, RP5-1050K3.3, RPS26P56, VN1R110P, PRL, CDH22, RELN, HLA-DRB8, FRG2LP, ITIH2,
RP11-57G22.1, RP11-81B10.2, APOA2, FAM110B, SLC17A1, FGF8, HMGA2, RP11-318G8.1, COL6A6, GTF2IP6, AC115283.1, CNOT7, COL6A3, CTC-575D19.1, BRCC3P1, VIM2P, CICP12, RP3-472M2.2, GBP1P1, CTC-471F3.5, COL6A4P2, VENTX, ALG5, FGB, CYP51A1P1

Transcription factor: SPIC (Spi-C transcription factor)
